# PMC7566803 F7

Organism: Homo sapiens
Source: Enrichr library PFOCR Pathways 2023
Set type: genes read from a pathway figure of a published paper
Resource: https://pfocr.wikipathways.org/

Genes (10):
- CLP1 (cleavage factor polyribonucleotide kinase subunit 1)
- MON2 (MON2 regulator of endosome-to-Golgi trafficking)
- ATM (ATM serine/threonine kinase)
- ATF2 (activating transcription factor 2)
- TDP1 (tyrosyl-DNA phosphodiesterase 1)
- C2 (complement C2)
- BID (BH3 interacting domain death agonist)
- BLM (BLM RecQ like helicase)
- MDC1 (mediator of DNA damage checkpoint 1)
- JUN (Jun proto-oncogene, AP-1 transcription factor subunit)

Study: PMC7566803
